Compound: TELENZEPINE
Species: Homo sapiens
Database: Probes & Drugs

Targets (15):
- CHRM4 (cholinergic receptor muscarinic 4): biochemical pActivity 7.89; cellular pActivity 7.76
- CYP3A4 (cytochrome P450 family 3 subfamily A member 4): biochemical pActivity 5.9
- CHRM3 (cholinergic receptor muscarinic 3): biochemical pActivity 8.12; cellular pActivity 8.16
- CHRM1 (cholinergic receptor muscarinic 1): modulator, antagonist; biochemical pActivity 8.89; cellular pActivity 8.74
- TSHR (thyroid stimulating hormone receptor): biochemical pActivity 5.1
- CYP2C9 (cytochrome P450 family 2 subfamily C member 9): biochemical pActivity 5.6
- FFP: biochemical pActivity 4.05
- CYP1A2 (cytochrome P450 family 1 subfamily A member 2): biochemical pActivity 4.5
- LMNA (lamin A/C): biochemical pActivity 5.05
- LEF: biochemical pActivity 5.3
- CYP2C19 (cytochrome P450 family 2 subfamily C member 19): biochemical pActivity 5.4
- CYP2D6 (cytochrome P450 family 2 subfamily D member 6 (gene/pseudogene)): biochemical pActivity 5.3
- CHRM2 (cholinergic receptor muscarinic 2): biochemical pActivity 7.77
- ALDH1A1 (aldehyde dehydrogenase 1 family member A1): biochemical pActivity 4.47
- L3MBTL1 (L3MBTL histone methyl-lysine binding protein 1): biochemical pActivity 7.05
